high-density lipoprotein particle clearance
Sus scrofa, Gene Ontology annotations

The process in which a high-density lipoprotein particle is removed from the blood via receptor-mediated endocytosis and its constituent parts degraded.

Identifier: GO:0034384
Synonyms: HDL clearance
Parent terms: is a plasma lipoprotein particle clearance
Aspect: biological process
Evidence codes: IBA biological aspect of ancestor; IEA electronic annotation

Genes annotated directly (4):
- APOC2 (apolipoprotein C2): involved in, IBA
- APOE (apolipoprotein E): involved in, IEA
- APOM (apolipoprotein M): involved in, IBA; IEA
- SCARB1 (scavenger receptor class B member 1): involved in, IEA
